Organism: Macaca mulatta
Source: Gene Ontology annotations
Aspect: cellular component
Evidence codes: IEA electronic annotation

Genes annotated directly (2):
- C8G (complement C8 gamma chain): is active in, IEA
- C8B (complement C8 beta chain): located in, IEA | is active in, IEA

Genes annotated directly: is active in, IEA | located in, IEA (4):
C9, C7, C8A, C6

GO term: other organism cell membrane
The cell membrane of a secondary organism with which the first organism is interacting.
Identifier: GO:0044218
Parent terms: is a other organism part
